Clotrimazole
Homo sapiens, Harmonizome dataset CTD Gene-Chemical Interactions

A member of the class of imidazoles that is 1H-imidazole in which the hydrogen attached to a nitrogen is replaced by a monochlorotrityl group. (Chemical Entities of Biological Interest Ontology, CHEBI_3764)

Link: http://ctdbase.org/detail.go?type=chem&acc=D003022
Set type: chemical
Association: gene-chemical associations by manual literature curation
Measurement: association by literature curation

Genes (33):
ABCB11, F2RL1, TMEFF2, CYP2C9, EPHX1, CYP2B6, NR1I2, IGFBP1, CYP1A1, KCNN4, CYP19A1, CYP3A4, PFKP, ABCB1, HK2, NR3C1, ABCC2, ALDOB, CYP3A5, CYP2C8, NCOR1, TRPM2, NR1I3, GFAP, NCOA1,
TP53, EIF2A, MYC, CYP51A1, GSTP1, CYP1A2, SLC19A1, FOS
